# L-tryptophan:pyruvate transaminase activity

Organism: Arabidopsis thaliana
Source: Gene Ontology annotations
Aspect: molecular function
Evidence codes: IDA direct assay; IEA electronic annotation; ISS sequence or structural similarity

Catalysis of the reaction: L-tryptophan + pyruvate = indole-3-pyruvate + L-alanine.

Genes annotated directly (3):
- TAA1 (uncharacterized protein): enables, IDA PMID:18394996; IEA
- TAR1 (tryptophan aminotransferase related 1): enables, IEA; ISS PMID:18394997
- TAR2 (tryptophan aminotransferase related 2): enables, IEA; ISS PMID:18394997

Identifier: GO:0080097
Synonyms: L-tryptophan:pyruvate aminotransferase activity
Parent terms: is a L-alanine:oxo-acid transaminase activity
